# GO0002286 t cell activation involved in immune response

Organism: Mus musculus
Source: miEAA, miRWalk GO mature

microRNAs (1):
mmu-miR-9-5p
